Organism: Homo sapiens
Source: Enrichr library Azimuth 2023
Set type: marker genes of a cell type
Resource: https://azimuth.hubmapconsortium.org/

Genes (9):
BANK1, CD37, CD79A, CORO1A, CXCR4, LAPTM5, LIMD2, LTB, MS4A1

Gene set: Lung V2 (HLCA)-ann Level 4-B Cells
